nucleoplasm
Dictyostelium discoideum, Gene Ontology annotations

That part of the nuclear content other than the chromosomes or the nucleolus.

Identifier: GO:0005654
Parent terms: is a cellular anatomical structure; part of nuclear lumen
Child terms with annotated genes: histone deacetylase complex (17); nuclear pre-replicative complex (2); transcription elongation factor complex (22); nuclear body (24); DNA replication preinitiation complex (6); histone methyltransferase complex (11); nuclear DNA-directed RNA polymerase complex (54)
Aspect: cellular component
Evidence codes: IBA biological aspect of ancestor; IDA direct assay; IEA electronic annotation; ISS sequence or structural similarity

Genes annotated directly (10):
- cbpD1 (calcium-binding protein): located in, IDA (existence overlaps mitotic cell cycle) PMID:23587254
- cudA (hypothetical protein): located in, IDA PMID:9226443; IEA
- snf12-2 (CHC group protein): located in, IDA PMID:22623154
- numA (calmodulin-binding protein): located in, IDA PMID:11919178; IDA PMID:21327858
- sun1 (SUN domain-containing protein 1): part of, IDA PMID:18266910
- cdk5 (CDK family protein kinase): is active in, IDA (existence overlaps mitotic interphase) PMID:21766205
- snf12-1 (CHC group protein): located in, IDA PMID:22623154
- cenB (hypothetical protein): located in, IDA PMID:20539780
- nutf2 (nuclear transport factor 2): located in, ISS; IEA
- psaA (puromycin-sensitive aminopeptidase-like protein): located in, IDA PMID:21766205; IDA PMID:22038042

Genes annotated directly: located in, IEA (28):
bms1l, DDB_G0267572, DDB_G0269722, DDB_G0270828, DDB_G0277807, DDB_G0281839, DDB_G0282385, DDB_G0284289, DDB_G0285489, DDB_G0286805, DDB_G0289415, DDB_G0289573, dhx16, dimt1l, gemin5, gtf2a1, imp4, mdn1, nmd3, nvl, prp19, ragC, repG, rpb8, rpc34,
rtc1, sbds, wdr12

Genes annotated directly: is active in, IBA (26):
bub3, DDB_G0268220, DDB_G0268786, DDB_G0269304, DDB_G0270778, DDB_G0270966, DDB_G0274743, DDB_G0275027, DDB_G0275557, DDB_G0277543, DDB_G0278859, DDB_G0279421, DDB_G0279695, DDB_G0280603, DDB_G0284383, DDB_G0289053, DDB_G0291896, DDB_G0293476, DG1074, fam63A, fam63B, lin9, mybS, psmE3, rcbA,
smkA

Further genes annotated to more specific terms (123):
DDB_G0292920 gemin1 gtf2e1-2 DDB_G0283719 gins1 rpb12 ssrp1 prpf4B DDB_G0268280 rpb3 rpb5 DDB_G0284201 taf9 taf12 DDB_G0268024 polA1 helB1 gins4 DDB_G0277341 rpb6 DDB_G0291015 wdr5 DDB_G0267638 paf1 DDB_G0279179
cdc45 gtf2h3 DDB_G0293924 taf6 gtf2h5 rvb2 polA2 u2af2 DDB_G0276855 leo1 DDB_G0293512 DDB_G0275089 cdk9-2 DDB_G0284961 elof1 pho2A elp4 DDB_G0285853 DDB_G0288547 set1 DDB_G0269692 DDB_G0268982 DDB_G0280261 rpb2 mnat1
cycH DDB_G0285635 gtf2h4 DDB_G0279347 DDB_G0279267 prpf8 spt5 rbbE DDB_G0285493 DDB_G0280119 gemin2 gins3 orcC cdk7 hcpA taf2 gtf2e2 DDB_G0288209 DDB_G0280195 gtf2h1 taf11 spt4 DDB_G0270338 taf1 DDB_G0269832
DDB_G0268678 rpb4 DDB_G0278819 DDB_G0271606 rvb1 cycK gflC rpb11 spt6 DDB_G0271754 gtf2a2 DDB_G0277685 DDB_G0280913 rpb10 DDB_G0278945 DDB_G0281045 spt16 gtf2f2 repD cdc73 gtf2e1-1 thoc7 rpb7 smu1 DDB_G0290275
rpb1 wdr61 repB rpb9 DDB_G0269992 DDB_G0278487 DDB_G0279263 DDB_G0286523 taf7 DDB_G0269826 cdk9-1 DDB_G0277375 arpF gtf2h2 wdr18 gtf2f1 ctr9 DDB_G0284195 taf5 taf13 gins2 DDB_G0288747 polA3
